Organism: Homo sapiens
Source: Enrichr library BioPlanet 2019
Set type: genes taking part in a curated pathway
Resource: https://tripod.nih.gov/bioplanet/

Genes (17):
- EEF2 (eukaryotic translation elongation factor 2)
- EIF3A (eukaryotic translation initiation factor 3 subunit A)
- EIF1AX (eukaryotic translation initiation factor 1A X-linked)
- EEF2K (eukaryotic elongation factor 2 kinase)
- EIF4A2 (eukaryotic translation initiation factor 4A2)
- EIF4A1 (eukaryotic translation initiation factor 4A1)
- EIF6 (eukaryotic translation initiation factor 6)
- EIF4G1 (eukaryotic translation initiation factor 4 gamma 1)
- EIF2S3 (eukaryotic translation initiation factor 2 subunit gamma)
- EIF5B (eukaryotic translation initiation factor 5B)
- EIF2S2 (eukaryotic translation initiation factor 2 subunit beta)
- EIF5 (eukaryotic translation initiation factor 5)
- EIF1 (eukaryotic translation initiation factor 1)
- EIF4G3 (eukaryotic translation initiation factor 4 gamma 3)
- EIF2S1 (eukaryotic translation initiation factor 2 subunit alpha)
- EIF4G2 (eukaryotic translation initiation factor 4 gamma 2)
- EIF4E (eukaryotic translation initiation factor 4E)

Set: Eukaryotic protein translation
